Gene set: hyperthermia
Species: Homo sapiens
Database: Harmonizome dataset GeneRIF Biological Term Annotations
Set type: biological term
Association: gene-biological term associations from literature-supported statements describing functions of genes
Measurement: association by literature curation

Genes (27):
TGFB1, PARP1, TRIM33, XPC, LAMA2, PMAIP1, CASQ1, TRPV1, HSPA1A, DICER1, NDRG2, NFKB1, TERT, VEGFA, HSF1, CPT1B, BRCA2, IL6, IL1B, SOD2, RYR1, BAG3, TNF, TP53, CACNA1S,
TLR4, BDKRB1
